# S-adenosylmethionine-homocysteine S-methyltransferase activity

Organism: Xenopus tropicalis
Source: Gene Ontology annotations
Aspect: molecular function
Evidence codes: IBA biological aspect of ancestor

Catalysis of the reaction: S-adenosyl-L-methionine + L-homocysteine = S-adenosyl-L-homocysteine + L-methionine.

Genes annotated directly (1):
- MGC75760 (uncharacterized protein MGC75760): enables, IBA

Identifier: GO:0008898
Parent terms: is a S-methyltransferase activity; is a S-adenosylmethionine-dependent methyltransferase activity
